Organism: Homo sapiens
Source: Harmonizome dataset HMDB Metabolites of Enzymes
Set type: metabolite
Association: protein-metabolite associations by manual literature curation
Measurement: association by literature curation

Genes (34):
APOA1, APOA4, APOA5, APOB, APOC3, APOE, CD36, CEL, CES1, CETP, CPT1A, CPT1B, CPT2, DGAT1, DGAT2, LIPA, LIPC, LIPE, LIPF, LIPG, LPL, MGLL, MOGAT1, MOGAT2, MOGAT3,
MTTP, P4HB, PLB1, PNLIP, PNLIPRP1, PNLIPRP2, PNPLA3, PNPLA4, SLC27A1

Set: TG(18:1(11Z)/20:1(11Z)/24:1(15Z))
Link: http://www.hmdb.ca/metabolites/HMDB49308
